# MP_ABNORMAL_T_CELL_RECEPTOR_BETA_CHAIN_V_D_J_RECOMBINATION

Organism: Mus musculus
Source: MSigDB 2026.2.Mm, Mammalian Phenotype Ontology

any anomaly in the process by which V, D, and J segments of the T cell receptor beta chain are recombined

Members (6):
Bcl11b, Myc, Prkdc, Lig4, Dclre1c, Rag1

Exact source: MP:0008758
